N-acetylglucosamine metabolic process
Drosophila melanogaster, Gene Ontology annotations

The chemical reactions and pathways involving N-acetylglucosamine. The D isomer is a common structural unit of glycoproteins in plants, bacteria and animals; it is often the terminal sugar of an oligosaccharide group of a glycoprotein.

Identifier: GO:0006044
Synonyms: N-acetylglucosamine metabolism
Parent terms: is a amino sugar metabolic process
Child terms with annotated genes: N-acetylglucosamine catabolic process (3)
Aspect: biological process
Evidence codes: IBA biological aspect of ancestor; IEA electronic annotation

Genes annotated directly (5):
- CG9550 (uncharacterized protein): involved in, IBA
- Oscillin (oscillin): involved in, IEA
- CG31637 (uncharacterized protein): involved in, IBA
- Mgat3 (beta-1,4-mannosyl-glycoprotein 4-beta-N-acetylglucosaminyltransferase): involved in, IBA
- CG17065 (uncharacterized protein): involved in, IEA

Further genes annotated to more specific terms (1):
Nagk
